# 5-Nucleotidase syndrome

Organism: Homo sapiens
Source: Enrichr library Rare Diseases GeneRIF ARCHS4 Predictions
Set type: genes associated with a disease
Resource: https://www.ncbi.nlm.nih.gov/gene/about-generif

Genes (200):
ABLIM3, ABRA, AC013461.1, ACRBP, ACTA1, ACTN3, ADSS1, AGBL1, AGL, AKAP19, ALPK3, AMPD1, ANKRD2, ANKRD23, ANO6, APOBEC2, AQP10, ART1, ASB10, ASB11, ASB2, ATP2A1, BEND2, C10orf71, CA3,
CABP5, CACNA1S, CACNG1, CAND2, CASQ1, CAVIN2, CAVIN4, CCDC9B, CFL2, CH17-472G23.4, CKM, CKMT2, CLCN1, CLIC5, CMYA5, COQ8A, CORO6, COX6A2, CRAT, CSRP3, CTSA, CXCR2P1, CYB5R1, DAPP1, DCAF6,
DDX11L2, DDX11L9, DHRS7C, DUSP13B, DUSP29, ENO3, F2, FAM47E-STBD1, FBP2, FBXO40, FHL1, FHL3, FITM1, FRMD3, FXYD1, FYCO1, GAMT, GP9, GSTA6P, GYS1, H2AC6, HGD, HJV, JPH2, KBTBD12,
KCNJ12, KIF1C, KLHL38, KLHL40, KLHL41, LDB3, LDHD, LIMS1, LMOD2, LRRC14B, LRRC2, LRRC20, LRRC39, LSMEM1, LY6G6F, MAP3K7CL, MB, MPIG6B, MSS51, MYADML2, MYBPC1, MYBPC2, MYF6, MYH1, MYH2,
MYL1, MYLK2, MYO18B, MYOM1, MYOM2, MYOM3, MYOT, MYOZ1, MYOZ3, MYPN, NAT8B, NCOA4, NEB, NRAP, OBSCN, OPTN, PACSIN3, PAH, PDLIM3, PEBP4, PERM1, PF4, PF4V1, PFKFB1, PGAM2,
PGM1, PLPP7, POPDC3, PPBP, PPBPP2, PPDPFL, PPP1R3A, PPP1R3C, PRKAG3, PROB1, PTCRA, PYGM, RBM24, RGS10, RGS18, RP11-1180F24.1, RP11-578F21.9, RP11-766F14.2, RP5-966M1.6, RPL3L, RPL7P3, RTN2, RUFY1, RYR1, SCGB1C1,
SCGB1C2, SCN4A, SEMA6C, SERPINF2, SGCA, SGCG, SH3BGR, SHISA4, SLC38A3, SLN, SMCO1, SMPX, SMTNL1, SMTNL2, SMYD1, SPX, SRL, SRPK3, STAC3, STBD1, STYXL2, SVIL, SYNPO, SYPL2, TACC2,
TCAP, TCEA3, TMEM140, TMEM38A, TMEM52, TMOD4, TNNC1, TNNC2, TNNI2, TNNT1, TNNT3, TPM2, TRDN, TREML1, TRIM54, TTN, TUBA8, TUBB1, TXLNB, UCP3, USP13, VGLL2, VWA8, XIRP2, YIPF7
